microRNA set: regulation of Notch signaling pathway (GO:0008593)
Species: Mus musculus
Database: miEAA, GO Annotations indirect mature

microRNAs (71):
mmu-let-7b-5p, mmu-miR-1199-5p, mmu-miR-124-3p, mmu-miR-124-5p, mmu-miR-1247-5p, mmu-miR-129-5p, mmu-miR-129b-5p, mmu-miR-130a-3p, mmu-miR-136-5p, mmu-miR-139-5p, mmu-miR-142a-3p, mmu-miR-146a-3p, mmu-miR-146a-5p, mmu-miR-146b-5p, mmu-miR-149-5p, mmu-miR-150-5p, mmu-miR-15a-5p, mmu-miR-17-5p, mmu-miR-181a-5p, mmu-miR-1896, mmu-miR-1903, mmu-miR-1927, mmu-miR-1934-5p, mmu-miR-1b-5p, mmu-miR-24-3p,
mmu-miR-297a-5p, mmu-miR-297b-3p, mmu-miR-301b-3p, mmu-miR-3089-5p, mmu-miR-324-3p, mmu-miR-329-3p, mmu-miR-335-3p, mmu-miR-340-5p, mmu-miR-34a-3p, mmu-miR-34a-5p, mmu-miR-34b-5p, mmu-miR-34c-5p, mmu-miR-362-3p, mmu-miR-362-5p, mmu-miR-380-3p, mmu-miR-425-5p, mmu-miR-466a-3p, mmu-miR-466b-3p, mmu-miR-466c-3p, mmu-miR-466d-3p, mmu-miR-466d-5p, mmu-miR-466e-3p, mmu-miR-466f-3p, mmu-miR-466i-3p, mmu-miR-466i-5p,
mmu-miR-466k, mmu-miR-466l-5p, mmu-miR-466m-3p, mmu-miR-466n-3p, mmu-miR-466o-3p, mmu-miR-466p-3p, mmu-miR-466q, mmu-miR-467g, mmu-miR-5113, mmu-miR-5119, mmu-miR-5126, mmu-miR-541-5p, mmu-miR-665-3p, mmu-miR-669f-3p, mmu-miR-669m-3p, mmu-miR-6951-3p, mmu-miR-7116-3p, mmu-miR-7b-5p, mmu-miR-875-5p, mmu-miR-881-3p, mmu-miR-9-5p
